Disease: Ehlers-Danlos syndrome kyphoscoliotic type 2
Species: Drosophila melanogaster
Database: Alliance of Genome Resources disease annotations
Description: An Ehlers-Danlos syndrome that is characterized by severe muscle hypotonia at birth, progressive scoliosis, joint hypermobility, hyperelastic skin, myopathy, sensorineural hearing impairment, and normal pyridinoline excretion in urine and that has material basis in homozygous or compound heterozygous mutation in the FKBP14 gene on chromosome 7p15.
Identifier: DOID:0080735
Synonyms: EDSKMH; EDSKSCL2; Ehlers-Danlos syndrome with progressive kyphoscoliosis, myopathy, and hearing loss
Parent terms: is a autosomal recessive disease; is a muscular disease; is a Ehlers-Danlos syndrome; is a Hearing Loss; is a Kyphoscoliosis
Evidence codes: IEA electronic annotation

Associated genes (1):
- Fkbp14 (FK506-binding protein 14): implicated via orthology, IEA based on FKBP14 (Hsa)
